Organism: Homo sapiens
Source: Harmonizome dataset GO Biological Process Annotations 2015
Set type: biological process

Genes (21):
CLEC2A, GZMB, ULBP2, TUBB, KIR3DL1, KLRD1, TUBB4B, RAET1L, RAET1E, MICB, LYST, MICA, SLAMF7, RNF19B, PRDX1, RAET1G, CEBPG, ULBP3, PTPN6, ULBP1, KLRC2

Set: natural killer cell mediated immunity
The promotion of an immune response by natural killer cells through direct recognition of target cells or through the release of cytokines. (Gene Ontology, GO_0002228)
Link: http://amigo.geneontology.org/amigo/term/GO:0002228
